microRNA set: CHMP4C
Species: Homo sapiens
Database: miEAA, NPInter mature

microRNAs (1):
hsa-miR-30c-2-3p
